Caffey disease
Rattus norvegicus, Alliance of Genome Resources disease annotations

A bone inflammation disease that causes bone changes, soft tissue swelling and irritability in infants. The disease has been associated with COL1A1 gene. It has symptom soft-tissue swelling, has symptom bone lesions, and has symptom irritability.

Identifier: DOID:4257
Synonyms: Caffey De Toni Silvermann Syndrome; congenital cortical hyperostoses; cortical congenital hyperostosis; Familial Caffey's Disease; Familial Caffey Disease; Familial Caffeys Disease
Parent terms: is a hyperostosis; is a osteochondrodysplasia; is a bone inflammation disease; is a Infant, Newborn, Diseases
Child terms with annotated genes: Kenny-Caffey syndrome (3)
Evidence codes: IEA electronic annotation

Associated genes (1):
- Col1a1 (collagen type I alpha 1 chain): implicated via orthology, IEA based on COL1A1 (Hsa)

Further genes annotated to more specific terms (3):
- Tbce (tubulin folding cofactor E)
- Fam111a (FAM111 trypsin like peptidase A)
- Fam111al1 (FAM111 trypsin like peptidase A like 1)
